Organism: Mus musculus
Source: miEAA, NPInter mature

microRNAs (3):
mmu-miR-802-5p, mmu-miR-376b-3p, mmu-miR-486a-5p

microRNA set: NONMMUG000351
